# DNA synthesis involved in UV-damage excision repair (GO:1904161)

Organism: Homo sapiens
Source: miEAA, GO Annotations indirect mature

microRNAs (65):
- hsa-miR-103a-3p
- hsa-miR-107
- hsa-miR-1231
- hsa-miR-1237-3p
- hsa-miR-124-3p
- hsa-miR-1251-5p
- hsa-miR-1275
- hsa-miR-1279
- hsa-miR-1296-3p
- hsa-miR-1304-5p
- hsa-miR-130b-5p
- hsa-miR-1324
- hsa-miR-136-5p
- hsa-miR-149-5p
- hsa-miR-150-5p
- hsa-miR-1827
- hsa-miR-186-5p
- hsa-miR-193b-3p
- hsa-miR-219a-1-3p
- hsa-miR-26b-5p
- hsa-miR-29a-3p
- hsa-miR-3166
- hsa-miR-331-5p
- hsa-miR-346
- hsa-miR-3945
- hsa-miR-3976
- hsa-miR-4253
- hsa-miR-4288
- hsa-miR-4447
- hsa-miR-4472
- hsa-miR-4481
- hsa-miR-4525
- hsa-miR-4645-5p
- hsa-miR-4665-5p
- hsa-miR-4673
- hsa-miR-4676-5p
- hsa-miR-4678
- hsa-miR-4693-3p
- hsa-miR-4723-5p
- hsa-miR-4745-5p
- hsa-miR-4786-3p
- hsa-miR-501-5p
- hsa-miR-5010-5p
- hsa-miR-517-5p
- hsa-miR-5681b
- hsa-miR-5694
- hsa-miR-5698
- hsa-miR-575
- hsa-miR-625-5p
- hsa-miR-632
- hsa-miR-6765-5p
- hsa-miR-6780b-3p
- hsa-miR-6825-5p
- hsa-miR-6854-5p
- hsa-miR-6862-5p
- hsa-miR-6868-3p
- hsa-miR-6870-5p
- hsa-miR-6882-3p
- hsa-miR-6885-3p
- hsa-miR-7106-5p
- hsa-miR-7111-5p
- hsa-miR-744-5p
- hsa-miR-759
- hsa-miR-765
- hsa-miR-942-5p
